Organism: Candidozyma auris
Source: Gene Ontology annotations
Aspect: molecular function
Evidence codes: IEA electronic annotation

Genes annotated directly (2):
- B9J08_000570: contributes to, IEA
- B9J08_005486: contributes to, IEA

Genes annotated directly: enables, IEA (4):
B9J08_004077, B9J08_002609, B9J08_001077, B9J08_005449

GO term: poly(U) RNA binding
Binding to a sequence of uracil residues in an RNA molecule.
Identifier: GO:0008266
Synonyms: poly(U) binding
Parent terms: is a poly-pyrimidine tract binding
